Pathway: Tie2 Signaling
Species: Rattus norvegicus
Database: Reactome, Enrichment Map gene sets
Identifier: R-RNO-210993.1
Note: members projected from human orthologs

Genes (18):
- Angpt1 (angiopoietin 1)
- Angpt2 (angiopoietin 2)
- Nras (NRAS proto-oncogene, GTPase)
- Pik3r2 (phosphoinositide-3-kinase regulatory subunit 2)
- Dok2 (docking protein 2)
- Tek (TEK receptor tyrosine kinase)
- Sos1 (SOS Ras/Rac guanine nucleotide exchange factor 1)
- Angpt4 (angiopoietin 4)
- Pik3ca (phosphatidylinositol-4,5-bisphosphate 3-kinase, catalytic subunit alpha)
- Pik3cb (phosphatidylinositol-4,5-bisphosphate 3-kinase, catalytic subunit beta)
- Grb2 (growth factor receptor bound protein 2)
- Kras (KRAS proto-oncogene, GTPase)
- Ptpn11 (protein tyrosine phosphatase, non-receptor type 11)
- Grb7 (growth factor receptor bound protein 7)
- Shc1 (SHC adaptor protein 1)
- Pik3r1 (phosphoinositide-3-kinase regulatory subunit 1)
- Hras (HRas proto-oncogene, GTPase)
- Grb14 (growth factor receptor bound protein 14)
